GO term: spleen development
Species: Mus musculus
Database: Gene Ontology annotations
Description: The process whose specific outcome is the progression of the spleen over time, from its formation to the mature structure. The spleen is a large vascular lymphatic organ composed of white and red pulp, involved both in hemopoietic and immune system functions.
Identifier: GO:0048536
Parent terms: is a hematopoietic or lymphoid organ development
Child terms with annotated genes: spleen trabecula formation (1)
Aspect: biological process
Evidence codes: IEA electronic annotation; IGI genetic interaction; IMP mutant phenotype; ISO sequence orthology; TAS traceable author statement

Genes annotated directly (53):
- Abl1 (Abl proto-oncogene 1, non-receptor tyrosine kinase): acts upstream of or within, IMP PMID:2065352
- Adam17 (a disintegrin and metallopeptidase domain 17): involved in, IMP PMID:17371977
- Ahr (aryl-hydrocarbon receptor): involved in, IMP PMID:7732381; IMP PMID:8692887
- Bap1 (Brca1 associated protein 1): involved in, IMP PMID:22878500
- Barx1 (BarH-like homeobox 1): acts upstream of or within, IMP (results in development of spleen primordium) PMID:17855428
- Bcl2 (B cell leukemia/lymphoma 2): acts upstream of or within, IGI with Bcl2l11 (results in development of spleen) PMID:15818405; IMP (results in development of spleen) PMID:15818405
- Bcl2l11 (BCL2 like 11): acts upstream of or within, IGI with Bcl2 (results in development of spleen) PMID:15818405
- Bcl3 (B cell leukemia/lymphoma 3): acts upstream of or within, IMP (results in development of spleen marginal zone) PMID:10586052
- Cacnb4 (calcium channel, voltage-dependent, beta 4 subunit): acts upstream of or within, IMP (results in development of spleen) PMID:5037658
- Cdh17 (cadherin 17): involved in, IMP (occurs in spleen germinal center; results in specification of marginal zone B cell of spleen) PMID:15688343
- Cdkn2b (cyclin dependent kinase inhibitor 2B): acts upstream of or within, IGI with Nkx2-5 (results in development of spleen primordium) PMID:22560297; IGI with Pbx1 (results in development of spleen primordium) PMID:22560297
- Cfc1 (cryptic, EGF-CFC family member 1): acts upstream of or within, IMP PMID:10521397
- Cited2 (Cbp/p300-interacting transactivator, with Glu/Asp-rich carboxy-terminal domain, 2): involved in, IMP PMID:15475956
- Coa5 (cytochrome C oxidase assembly factor 5): acts upstream of or within, IMP PMID:36301669
- Ctc1 (CTS telomere maintenance complex component 1): acts upstream of or within, IMP PMID:22531781
- Dicer1 (dicer 1, ribonuclease type III): acts upstream of or within, IMP (results in development of spleen) PMID:21307095
- Epb42 (erythrocyte membrane protein band 4.2): acts upstream of or within, IMP (results in development of spleen) PMID:10359562
- Fadd (Fas associated via death domain): involved in, IGI with Ripk3 PMID:21876153
- Fas (Fas cell surface death receptor): acts upstream of or within, IMP (results in development of spleen) PMID:18199416
- Fgf10 (fibroblast growth factor 10): acts upstream of or within, IMP (results in development of spleen primordium) PMID:15329346
- Flt3 (FMS-like tyrosine kinase 3): acts upstream of or within, IGI with Kmt2a PMID:22674806
- Flvcr1 (feline leukemia virus subgroup C cellular receptor 1): acts upstream of or within, IMP (results in development of spleen) PMID:18258918
- Hoxb4 (homeobox B4): acts upstream of or within, IMP (results in development of spleen) PMID:14962901
- Jarid2 (jumonji and AT-rich interaction domain containing 2): acts upstream of or within, IMP PMID:9376320
- Kmt2a (lysine (K)-specific methyltransferase 2A): acts upstream of or within, IGI with Flt3 PMID:22674806
- Lipa (lipase A, lysosomal acid type): acts upstream of or within, IMP PMID:19179613
- Mims2 (mitochondrial inner membrane scaffold 2): acts upstream of or within, IMP PMID:39000360
- Myb (Myb proto-oncogene, transcription factor): acts upstream of or within, IMP PMID:19360001
- Nfkb2 (nuclear factor of kappa light polypeptide gene enhancer in B cells 2, p49/p100): acts upstream of or within, IMP (results in development of spleen marginal zone) PMID:10586052
- Nfkbiz (nuclear factor of kappa light polypeptide gene enhancer in B cells inhibitor, zeta): involved in, IMP PMID:31182790
- Nkx2-3 (NK2 homeobox 3): acts upstream of or within, IMP (results in development of spleen) PMID:10207146; IMP (results in development of spleen) PMID:10790368; IMP (results in development of spleen) PMID:10926756 | involved in, IEA
- Nkx2-5 (NK2 homeobox 5): acts upstream of or within, IGI with Cdkn2b (results in development of spleen primordium) PMID:22560297; IGI with Pbx1 (results in development of spleen primordium) PMID:22560297 | involved in, TAS PMID:9621431; IEA; ISO
- Nkx3-2 (NK3 homeobox 2): acts upstream of or within, IMP (results in development of spleen primordium) PMID:10449756; IMP PMID:10572046; IMP (results in development of spleen primordium) PMID:15329346; IMP (results in development of spleen) PMID:19208343
- Onecut1 (one cut domain, family member 1): acts upstream of or within, IMP (results in development of spleen) PMID:12874218
- Pbx1 (pre B cell leukemia homeobox 1): acts upstream of or within, IGI with Tlx1 (results in development of spleen) PMID:15944191; IMP (results in development of visceral organ system) PMID:15944191; IGI with Cdkn2b (results in development of spleen primordium) PMID:22560297; IGI with Nkx2-5 (results in development of spleen primordium) PMID:22560297
- Pcid2 (PCI domain containing 2): involved in, IMP PMID:20870947
- Pitx2 (paired-like homeodomain transcription factor 2): involved in, IMP PMID:15475956
- Pkn1 (protein kinase N1): acts upstream of or within, IMP PMID:23223530
- Polb (polymerase (DNA directed), beta): acts upstream of or within, IMP PMID:24388753
- Ppp2r3c (protein phosphatase 2, regulatory subunit B'', gamma): acts upstream of or within, IMP PMID:16129705
- Prkdc (protein kinase, DNA activated, catalytic polypeptide): involved in, ISO; IEA
- Rbm15 (RNA binding motif protein 15): acts upstream of or within, IMP (results in development of spleen) PMID:18981216
- Rc3h1 (RING CCCH (C3H) domains 1): acts upstream of or within, IGI with Rc3h2 PMID:23583643 | involved in, IEA
- Rc3h2 (ring finger and CCCH-type zinc finger domains 2): acts upstream of or within, IGI with Rc3h1 PMID:23583643 | involved in, IEA
- Rcbtb2 (regulator of chromosome condensation (RCC1) and BTB (POZ) domain containing protein 2): acts upstream of or within, IMP PMID:26291700
- Ripk3 (receptor-interacting serine-threonine kinase 3): involved in, IGI with Fadd PMID:21876153
- Samd9l (sterile alpha motif domain containing 9-like): acts upstream of or within, IMP PMID:24029230
- Sco1 (SCO1 cytochrome c oxidase assembly protein): acts upstream of or within, IMP PMID:36301669
- Slc40a1 (solute carrier family 40 (iron-regulated transporter), member 1): acts upstream of or within, IMP (results in development of spleen) PMID:15342464
- Tcf21 (transcription factor 21): involved in, IMP PMID:10944221
- Tet2 (tet methylcytosine dioxygenase 2): acts upstream of or within, IMP PMID:21803851
- Tlx1 (T cell leukemia, homeobox 1): acts upstream of or within, IMP (results in development of spleen primordium) PMID:11356032; IGI with Pbx1 (results in development of spleen) PMID:15944191
- Traf3ip2 (TRAF3 interacting protein 2): involved in, IMP PMID:22585710
